viquidacin
Homo sapiens, Probes & Drugs

Targets (5):
- GYRA: modulator; biochemical pActivity 6.45
- GYRB: biochemical pActivity 6.14
- KCNH2 (potassium voltage-gated channel subfamily H member 2): biochemical pActivity 4.62; cellular pActivity 4.63
- PARC: biochemical pActivity 4.75
- PARE: biochemical pActivity 5.06; cellular pActivity 6.52
